Set: SSX1
Species: Homo sapiens
Database: Harmonizome dataset Pathway Commons Protein-Protein Interactions
Description: synovial sarcoma, X breakpoint 1. The product of this gene belongs to the family of highly homologous synovial sarcoma X (SSX) breakpoint proteins. These proteins may function as transcriptional repressors. They are also capable of eliciting spontaneous humoral and cellular immune responses in cancer patients, and are potentially useful targets in cancer vaccine-based immunotherapy. This gene, and also the SSX2 and SSX4 family members, have been involved in t(X;18)(p11.2;q11.2) translocations that are characteristically found in all synovial sarcomas. This translocation results in the fusion of the synovial sarcoma translocation gene on chromosome 18 to one of the SSX genes on chromosome X. The encoded hybrid proteins are likely responsible for transforming activity. Alternative splicing of this gene results in multiple transcript variants. A related pseudogene has been identified on chromosome X. [provided by RefSeq, Jul 2013] (NCBI Entrez Gene Database, 6756)
Link: http://www.ncbi.nlm.nih.gov/gene/6756
Set type: interacting protein
Association: protein-protein associations from low-throughput or high-throughput protein-protein interaction data
Measurement: association by data aggregation

Genes (4):
- FUBP3 (far upstream element binding protein 3)
- LHX4 (LIM homeobox 4)
- SMARCB1 (SWI/SNF related BAF chromatin remodeling complex subunit B1)
- SS18 (SS18 subunit of BAF chromatin remodeling complex)
